Organism: Mus musculus
Source: Alliance of Genome Resources curated wild-type expression
Aspect: anatomical structure

Genes expressed here (54):
- Tub (TUB bipartite transcription factor): (TS28, RNA in situ) PMID:9700199
- Lrrk2 (leucine-rich repeat kinase 2): (TS28, RNA in situ) PMID:23675505; (TS28, RNA in situ) PMID:20403420
- Vamp4 (vesicle-associated membrane protein 4): (TS28, immunohistochemistry) PMID:16506193
- Unc5c (unc-5 netrin receptor C): (TS28, RNA in situ) PMID:23457482
- Ddc (dopa decarboxylase): (TS27, immunohistochemistry) PMID:9520484
- Vamp3 (vesicle-associated membrane protein 3): (TS28, immunohistochemistry) PMID:16506193
- Dlk1 (delta like non-canonical Notch ligand 1): (TS28, RNA in situ) PMID:19515692
- Aldh1a1 (aldehyde dehydrogenase family 1, subfamily A1): (TS28, RNA in situ) PMID:17592014; (TS28, immunohistochemistry) PMID:17592014
- Sv2a (synaptic vesicle glycoprotein 2a): (TS26, immunohistochemistry) PMID:23937191; (TS27, immunohistochemistry) PMID:23937191; 1 more
- Snca (synuclein, alpha): (TS28, immunohistochemistry) PMID:19885730
- Crbn (cereblon): (TS28, RT-PCR) PMID:20131966
- Rgma (repulsive guidance molecule family member A): (TS28, RNA in situ) PMID:23457482
- Galnt17 (polypeptide N-acetylgalactosaminyltransferase 17): (TS28, RNA in situ) PMID:7808217
- Dmrta2 (doublesex and mab-3 related transcription factor like family A2): (TS26, RNA in situ) PMID:41630050; (TS26, immunohistochemistry) PMID:41630050; 1 more
- Snap25 (synaptosomal-associated protein 25): (TS28, immunohistochemistry) PMID:16506193
- Nwd2 (NACHT and WD repeat domain containing 2): (TS28, RNA in situ) PMID:36341976
- Auts2 (autism susceptibility candidate 2): (TS28, RNA in situ) PMID:19948250
- Neo1 (neogenin): (TS28, RNA in situ) PMID:23457482
- Gpr26 (G protein-coupled receptor 26): (TS28, RNA in situ) PMID:17363172
- Rab3c (RAB3C, member RAS oncogene family): (TS28, RNA in situ) PMID:19515692
- Six3 (sine oculis-related homeobox 3): (TS27, RNA in situ) PMID:15973738
- Rack1 (receptor for activated C kinase 1): (TS28, immunohistochemistry) PMID:16414032
- Th (tyrosine hydroxylase): (TS26, immunohistochemistry) PMID:41630050; (TS26, immunohistochemistry) PMID:22627282; 18 more
- Zfhx2 (zinc finger homeobox 2): (TS28, RNA in situ) PMID:23300874
- Elmo1 (engulfment and cell motility 1): (TS28, RNA in situ) PMID:31521773
- Rgmb (repulsive guidance molecule family member B): (TS28, RNA in situ) PMID:23457482
- Slc29a4 (solute carrier family 29 (nucleoside transporters), member 4): (TS28, RNA in situ) PMID:17408864; (TS28, immunohistochemistry) PMID:17408864
- Cadps2 (Ca2+-dependent activator protein for secretion 2): (TS28, immunohistochemistry) PMID:16506193
- Plp1 (proteolipid protein (myelin) 1): (TS27, RNA in situ) PMID:7869079
- Lmo4 (LIM domain only 4): (TS25, RNA in situ) PMID:10512198
- Usp8 (ubiquitin specific peptidase 8): (TS27, immunohistochemistry) PMID:20633544
- Slc18a2 (solute carrier family 18 (vesicular monoamine), member 2): (TS28, RNA in situ) PMID:23106268
- Bsg (basigin): (TS28, RNA in situ) PMID:9572580
- Ahi1 (Abelson helper integration site 1): (TS28, immunohistochemistry) PMID:18785627
- Sim1 (single-minded family bHLH transcription factor 1): (TS27, immunohistochemistry) PMID:21541283
- Oprk1 (opioid receptor, kappa 1): (TS26, RNA in situ) PMID:9502813
- Nr4a2 (nuclear receptor subfamily 4, group A, member 2): (TS28, RNA in situ) PMID:19515692; (TS28, immunohistochemistry) PMID:36041430
- Vamp1 (vesicle-associated membrane protein 1): (TS28, immunohistochemistry) PMID:16506193
- Mecp2 (methyl CpG binding protein 2): (TS28, immunohistochemistry) PMID:36041430
- Klhl1 (kelch-like 1): (TS28, RNA in situ) PMID:19515692
- Oprm1 (opioid receptor, mu 1): (TS28, RT-PCR) PMID:32381649
- Nos1 (nitric oxide synthase 1, neuronal): (TS27, immunohistochemistry) PMID:22262671
- Gpr158 (G protein-coupled receptor 158): (TS28, RNA in situ) PMID:28851741
- Unc5d (unc-5 netrin receptor D): (TS28, RNA in situ) PMID:23457482
- Arhgap10 (Rho GTPase activating protein 10): (TS28, RT-PCR) PMID:33482876
- Slc17a6 (solute carrier family 17 (sodium-dependent inorganic phosphate cotransporter), member 6): (TS26, RNA in situ) PMID:41630050
- Vamp2 (vesicle-associated membrane protein 2): (TS28, immunohistochemistry) PMID:16506193
- Slc6a3 (solute carrier family 6 (neurotransmitter transporter, dopamine), member 3): (TS28, RNA in situ) PMID:25071457; (TS28, knock-in reporter) PMID:15763133; 1 more
- Elmo2 (engulfment and cell motility 2): (TS28, RNA in situ) PMID:31521773
- Epha5 (Eph receptor A5): (TS27, knock-in reporter) PMID:19326470; (TS28, knock-in reporter) PMID:19326470; 1 more
- Dmrtb1 (DMRT-like family B with proline-rich C-terminal, 1): (TS28, RNA in situ) PMID:41630050; (TS26, RNA in situ) PMID:41630050
- Epop (elongin BC and polycomb repressive complex 2 associated protein): (TS28, RNA in situ) PMID:23180766
- Nkx2-9 (NK2 homeobox 9): (TS28, knock-in reporter) PMID:34884468
- Pphln1 (periphilin 1): (TS28, knock-in reporter) PMID:19621438

Structure: ventral tegmental area
Identifier: EMAPA:35913
Parent terms: part of midbrain
